GO0031284 positive regulation of guanylate cyclase activity
Mus musculus, miEAA, miRWalk GO mature

microRNAs (2):
- mmu-miR-128-3p
- mmu-miR-27b-3p
